Phenotype: abnormal adult walking behavior
Species: Drosophila melanogaster
Database: FlyBase phenotype annotations (phenotypic class, or the anatomical structure affected)
Description: Any abnormality in adult walking behavior (GO:0007628), which is defined as 'The behavior of an adult relating to the progression of that organism along the ground by the process of lifting and setting down each leg.'.
Identifier: FBcv:0007527
Parent terms: is a abnormal adult locomotory behavior
Child terms with annotated genes: decreased rate of adult walking behavior (4)
Aspect: phenotypic class

Genes whose perturbation gives this phenotype (3):
- Creld (Cysteine rich with EGF like domains): Creld<Δ51> (adult stage) PMID:35867795
- tin (tinman): tin<mDPE-F3> PMID:38958007
- mbt (mushroom bodies tiny): mbt<P1> PMID:34125184

Further genes annotated to more specific terms (3):
- grunt
- CG8176 (uncharacterized protein)
- stld (stalled)
